Gene set: N syndrome
Species: Homo sapiens
Database: Enrichr library Rare Diseases AutoRIF Gene Lists
Set type: genes associated with a disease
Resource: https://amp.pharm.mssm.edu/geneshot/

Genes (101):
- FOXP3 (forkhead box P3)
- CD14 (CD14 molecule)
- CASP3 (caspase 3)
- CYP19A1 (cytochrome P450 family 19 subfamily A member 1)
- FBN1 (fibrillin 1)
- VWF (von Willebrand factor)
- MSH2 (mutS homolog 2)
- CD19 (CD19 molecule)
- ASL (argininosuccinate lyase)
- MSH6 (mutS homolog 6)
- COIL (coilin)
- IL18 (interleukin 18)
- POMC (proopiomelanocortin)
- MECP2 (methyl-CpG binding protein 2)
- DBP (D-box binding PAR bZIP transcription factor)
- BCR (BCR activator of RhoGEF and GTPase)
- BDNF (brain derived neurotrophic factor)
- SRC (SRC proto-oncogene, non-receptor tyrosine kinase)
- APP (amyloid beta precursor protein)
- CA1 (carbonic anhydrase 1)
- CA2 (carbonic anhydrase 2)
- TGFB1 (transforming growth factor beta 1)
- KY (kyphoscoliosis peptidase)
- TNF (tumor necrosis factor)
- ARC (activity regulated cytoskeleton associated protein)
- TG (thyroglobulin)
- BAD (BCL2 associated agonist of cell death)
- FMR1 (fragile X messenger ribonucleoprotein 1)
- MTOR (mechanistic target of rapamycin kinase)
- PMS2 (PMS1 homolog 2, mismatch repair system component)
- REN (renin)
- VIP (vasoactive intestinal peptide)
- BID (BH3 interacting domain death agonist)
- ACR (acrosin)
- SCN5A (sodium voltage-gated channel alpha subunit 5)
- MLH1 (mutL homolog 1)
- UBE3A (ubiquitin protein ligase E3A)
- SHBG (sex hormone binding globulin)
- TP53 (tumor protein p53)
- CAD (carbamoyl-phosphate synthetase 2, aspartate transcarbamylase, and dihydroorotase)
- PRKN (parkin RBR E3 ubiquitin protein ligase)
- C3 (complement C3)
- IL10 (interleukin 10)
- SCD (stearoyl-CoA desaturase)
- MIP (major intrinsic protein of lens fiber)
- FOS (Fos proto-oncogene, AP-1 transcription factor subunit)
- CHAT (choline O-acetyltransferase)
- GALE (UDP-galactose-4-epimerase)
- RAN (RAN, member RAS oncogene family)
- BRAF (B-Raf proto-oncogene, serine/threonine kinase)
- C2 (complement C2)
- EGFR (epidermal growth factor receptor)
- AHR (aryl hydrocarbon receptor)
- CIC (capicua transcriptional repressor)
- KMT2D (lysine methyltransferase 2D)
- POLE (DNA polymerase epsilon, catalytic subunit)
- PTEN (phosphatase and tensin homolog)
- CD4 (CD4 molecule)
- APOE (apolipoprotein E)
- MSC (musculin)
- CBS (cystathionine beta-synthase)
- NAV1 (neuron navigator 1)
- BLM (BLM RecQ like helicase)
- KCNH2 (potassium voltage-gated channel subfamily H member 2)
- NODAL (nodal growth differentiation factor)
- KCNQ1 (potassium voltage-gated channel subfamily Q member 1)
- ACE (angiotensin I converting enzyme)
- SMS (spermine synthase)
- FAS (Fas cell surface death receptor)
- IL6 (interleukin 6)
- APOB (apolipoprotein B)
- CD68 (CD68 molecule)
- KRAS (KRas proto-oncogene, GTPase)
- CAST (calpastatin)
- ITCH (itchy E3 ubiquitin protein ligase)
- PTS (6-pyruvoyltetrahydropterin synthase)
- SRI (sorcin)
- FH (fumarate hydratase)
- GAN (gigaxonin)
- RHO (rhodopsin)
- BRCA2 (BRCA2 DNA repair associated)
- SMAD3 (SMAD family member 3)
- SARS1 (seryl-tRNA synthetase 1)
- MARCO (macrophage receptor with collagenous structure)
- BAX (BCL2 associated X, apoptosis regulator)
- MPO (myeloperoxidase)
- KIT (KIT proto-oncogene, receptor tyrosine kinase)
- AMH (anti-Mullerian hormone)
- CRP (C-reactive protein)
- BRCA1 (BRCA1 DNA repair associated)
- ANG (angiogenin)
- HP (haptoglobin)
- TLE5 (TLE family member 5, transcriptional modulator)
- STAR (steroidogenic acute regulatory protein)
- LMNA (lamin A/C)
- CD34 (CD34 molecule)
- NLRP3 (NLR family pyrin domain containing 3)
- TLR4 (toll like receptor 4)
- STAT3 (signal transducer and activator of transcription 3)
- AGA (aspartylglucosaminidase)
- HBA1 (hemoglobin subunit alpha 1)
